# ZNF543 (zinc finger protein 543)

Organism: Homo sapiens
Source: ChEA3 tissue library, heart
Content: genes co-expressed with the factor in samples of this tissue

Co-expressed genes (300):
ZNF805, TULP4, ZNF141, ZNF460, ZNF254, ZNF595, INO80D, ZNF551, GPATCH2L, ERCC6L2, ZNF625, BIRC6, ZNF490, PUS7L, ZNF268, ZNF708, EDRF1, ZNF426, ATAD2B, ZNF549, CCDC171, ZNF519, TBC1D32, ZNF790, ZNF776,
CEP192, MIER3, ACVR2A, NRIP1, MCM9, ZNF788P, ZNF44, FAM227A, ZNF28, ZBTB8B, ZNF483, STXBP4, ZNF107, MRPL42, KRABD5, ZNF780A, CEP350, USP6NL, MCPH1, TMEM33, GDAP2, WDFY3, FANCC, ZNF721, THAP9,
ZNF429, MORC3, ZNF678, PTPRG, MYO9A, ZNF548, ZNF43, ZNF644, ZNF557, EFCAB6, BTBD3, DYRK2, POMK, ARID2, EPC1, ZNF81, MPHOSPH9, HELB, FAM135A, CEP152, ZNF586, ZNF333, DENND4C, ZNF772, ZNF273,
ZNF714, EFCAB13, ZNF573, RP11-1023L17.1, TTC21B, ZNF701, PCDHB11, CREB1, MFAP3, PHLPP2, GPATCH2, SYDE2, ZNF546, ZNF451, ZNF250, CDKL5, LMBR1, WRN, SLC60A2, SENP5, LIN54, MTO1, ZNF737, ZNF614, NOL9,
ZNF14, ZNF462, RP11-705C15.2, KAT6B, ASXL2, ANGEL2, ZNF480, CDKAL1, SCAF8, SMAD5, KLHL11, CRPPA, RAPGEF6, CENPC, SMAD2, IGFL4, ZNF792, ZBTB35, FAM13A, DMXL2, ZFX, GABPB1, APOL4, AGO3, LIFR,
CCND2, ANKRD36C, TBC1D31, SIGLEC8, ZNF736, ZNF85, ZNF615, PDS5B, ZNF91, ZNF623, ZSCAN12, LCORL, ZNF552, MKLN1, ZMYM4, POFUT3, KDM5A, RLF, SRFBP1, ZNF562, ZNF236, JMJD1C, MTPAP, ASXL3, BDP1,
CCDC88A, ZBED6, NCAPD3, H2BC14, ZNF445, ZNF829, ZBTB10, IYD, AC000367.1, ZBTB1, ZNF124, ZNF726, MLH3, NUP155, ZNF37BP, SMG1P3, TIAM2, CNTLN, LRP6, TNRC6B, GSTCD, ZNF17, DYNC1H1, ZNF680, REV3L,
ZKSCAN2, HYCC2, HERC1, FAM111B, KCNB1, CDC14A, SETX, CCDC18, ARHGAP11B, DENND11, HNRNPA1P54, ZNF518B, ZNF470, ZNF850, METTL6, BTBD7, RP11-226E21.4, ATF2, MDM4, INTS2, GSTO2, XRCC2, OTULIN, KLF12, METTL25,
DDHD1, TTC28, ZFP82, ARL17B, ZBTB8A, ZNF782, CNKSR3, AL023806.1, CUL5, RP11-9J18.1, RBL1, KIAA2012, ZNF652, EFHC1, DDX6, SERPINA10, ZNF876P, PAPOLG, TPH2, RANBP2, ABRAXAS1, ZNF627, ZNF430, DENND6A, ARFGEF1,
ERVW-1, LRRC58, ZNF283, MTERF1, ZNF527, ZNF570, SRGAP1, ANKRD36, ZFP14, SOX5, ZNF256, KIF6, RTTN, RICTOR, DNAI4, RAD54L2, NBAS, ZNF793, TBC1D5, ZNF571, MTRFR, MEGF11, ESR2, HSPD1P11, RNF168,
ATM, SLC13A4, ZBTB25, SMG1P1, NSUN3, RANBP17, REST, ZNF431, NOTCH2NLA, ZNF304, RP11-453N18.1, SETMAR, VCPIP1, ICE2, NAF1, BTBD8, ESCO1, MTMR12, TLK2, COG8, DMAC2L, ZNF778, EFR3B, SETD2, QSER1,
ZNF606, GUCY1A2, LRRC37A15P, ANAPC1, KIAA0825, TLN2, SP4, IKZF2, SSTR2, EFCAB3, ZNF26, UTP20, ESCO2, ZDBF2, PIK3C3, SUZ12P1, ZNF140, ZBTB3, LTN1, AKR1B15, RDH16, BMPR1A, SPATA6, SPATA7, NCBP3
